Organism: Rattus norvegicus
Source: Rat Genome Database disease ontology annotations
Evidence codes: ISO sequence orthology

Genes annotated directly (1):
- Actg1 (actin, gamma 1): ISO from OMIM; ISO from ClinVar PMID:11474115

Disease: Baraitser-Winter syndrome 2
A Baraitser-Winter syndrome that has material basis in heterozygous mutation in the ACTG1 gene on chromosome 17q25.
Identifier: DOID:0081113
Synonyms: BRWS2
Parent terms: is a autosomal dominant disease; is a Baraitser-Winter syndrome
